microRNA set: GO0005862 muscle thin filament tropomyosin
Species: Homo sapiens
Database: miEAA, miRWalk GO mature

microRNAs (16):
hsa-miR-1-3p, hsa-miR-34a-5p, hsa-miR-124-3p, hsa-miR-92a-3p, hsa-miR-16-5p, hsa-miR-940, hsa-miR-215-5p, hsa-miR-125a-5p, hsa-miR-192-5p, hsa-miR-145-5p, hsa-miR-615-3p, hsa-miR-26b-5p, hsa-let-7b-5p, hsa-miR-28-5p, hsa-miR-133a-3p, hsa-miR-21-5p
